# T58A Interactome

Organism: Homo sapiens
Source: Enrichr library Enrichr Users Contributed Lists 2020
Set type: gene lists contributed by users
Resource: https://maayanlab.cloud/Enrichr

Genes (401):
PSMA4, GPN1, DNAJA1, RHOBTB3, BAG6, STUB1, PEX6, PRMT1, NPEPPS, NUDC, TOR4A, RPTOR, PHLDA2, PFKM, HAUS5, RNGTT, CISD3, TUBB2A, GATAD2A, VPS4A, UBR5, ARHGEF1, LONP2, DPM1, USP22,
PSMD8, TUBB, BSG, COPE, BAG3, PNKD, ENDOG, CDKAL1, USP9Y, RAF1, SACK1D, PSMA3, GFPT2, ACSL3, WDR33, POLD1, HAT1, AHCTF1, LDHB, CDK5RAP2, HELZ2, MDN1, EIF2AK4, ZNHIT2, GNPAT,
WDR82, ALDOA, MAPK1, ECD, FOXRED2, CYFIP1, EIF4E, TCEAL1, MYOF, UBR4, POLR2C, DNAJC7, RIN1, SYDE1, CUL4A, CHPF, SCO2, TYMS, RHOT2, POM121C, ILK, SZT2, BRD9, MAN1B1, MTCL2,
APOL1, CUL2, PCOLCE, SLC16A1, NDUFA5, HAUS1, MTCH2, CAD, MB21D2, GART, PSMD11, HAUS8, THOC3, HPS6, HECTD1, RRM1, ARHGEF40, NPRL3, PSMD7, POLR3A, SKP1, PSMD14, UMPS, TARS2, VPS16,
PBDC1, VPS33A, PFDN6, RAB3GAP2, DNAJA2, PSMD13, STIL, DNAJB1, NT5DC2, MTCH1, PLEKHG4, HK1, NME2P1, ESYT1, NME1-NME2, G6PD, MAGEC2, PNPLA6, HSPA1A, GET4, CYC1, CCT6A, SPSB3, AUP1, HCFC1,
TBCD, SLC25A15, PSMC4, TRRAP, DCAF8, COA3, VPS13A, PFDN1, MRPS34, FAF2, GTF2H2C, SUGT1, FN3KRP, SFXN1, MAEA, VPS45, POLR1B, FDFT1, CTPS1, PML, RPAP1, AFG2B, CUL4B, PSMA7, PSMC6,
PSMB1, DNAJA3, GNB1, NCOA4, GDI1, HERC4, DNAJB14, CDC37, QSOX1, CCT4, LOXL1, UBE2G2, NQO1, POLR1A, COXFA4, ACTL6A, RICTOR, SRM, AIP, DNA2, PSMD1, WDR35, MRPL37, HSPH1, TRABD,
GTF3C5, NUBP2, ARHGAP23, SMG8, CCAR2, SHMT2, SAP30, MCM3AP, TMX1, AAR2, HIF1AN, TUBG2, MYO9B, HAX1, LRRC17, BRCA2, ACAD9, PSMB7, STIP1, MICU2, TRIM32, SLC25A22, PFAS, RNASEH2A, XRCC3,
USP54, VPS13B, NDUFS3, DNAJC11, SEC23B, NDUFS7, SPTLC1, VPS13C, TCAF1, HCCS, GTF2H2C_2, IGBP1C, MRPS35, COX5B, PSMG1, NME1, LDHA, AAAS, POLR2B, CCT5, PSMB5, PDCD2, DCAF10, USP9X, POLR1C,
PSMA1, HSPA1B, HAUS4, IGF2R, ELP3, IKBIP, PRKAG1, HELZ, MRPS15, CCZ1, RCCD1, PSMD6, POLR1D, POM121, PFKL, CHST14, NTPCR, DPYSL3, PRIM1, DNAJC10, SF3B6, GDI2, CDK17, NDUFS1, PXN,
AURKA, ACACA, NEK7, AMBRA1, UNC119B, XRCC5, SACS, DPYD, CUL3, HGH1, TUBB4B, GTF2H2, RSU1, SDHB, OXA1L, SORD, ATM, HAUS6, RTTN, FAM91A1, APOL2, SFXN3, PANK4, RNF213, HAUS7,
PRIM2, DNAJB12, GANAB, IARS2, POM121B, DNAJB4, TECR, TNS2, LIMS1, AIFM1, HSPBP1, TRMT1, TKT, NDUFB4, CDC123, PSMC1, SLC25A20, GNB2, AFG3L2, BAG5, CDC42BPB, HSD17B12, TUBA1B, AASDHPPT, CDK6,
DARS2, IQGAP3, NDUFA9, NDUFS2, NIPSNAP1, GNAI3, SDF2, CCT7, PLEKHA5, RBPMS, IRAK1, SLC25A1, VPS18, BAG2, AP3M1, DCAF7, CCT3, IGBP1, SEC16A, KDM1A, WDR6, NCAPG2, CCZ1B, DPP9, WRNIP1,
RBBP7, MAGED1, VDAC1, PSMC3, CLP1, HAUS3, QTRT1, CUL7, FOXRED1, MED16, DNAJC16, PRKDC, SLC25A12, MTR, ETFA, ATP6V1A, PFDN5, RBFA, AIMP1, PSMC2, TGFB1, PPP6C, USP11, CTU1, CCT2,
PYGL, CDC6, FKBP8, ANAPC1, XRN1, MIF, PSMD3, CHID1, NME2, TUBG1, UTRN, USP7, CC2D2A, FASN, HUWE1, TSC2, ATXN10, PFDN2, HSPA8, ATAD1, CPT1A, ZMYM2, GALK1, GNA11, PFKP,
SLC25A11, SLC25A13, BRCC3, SMCHD1, PSMA6, DNMT1, TUBA1A, CCT8, ELAC2, PPAT, POLR3B, ELP2, PHB2, ANAPC5, SEC23A, USP19, SQSTM1, SUCLG1, PISD, EXOC8, VBP1, AMPD2, HSPA4, DYNC2H1, HACL2,
TCP1
